Organism: Homo sapiens
Source: Alliance of Genome Resources disease annotations
Evidence codes: IAGP association of genotype and phenotype

Associated genes (1):
- TBX22 (T-box transcription factor 22): implicated, IAGP

Disease: Abruzzo-Erickson syndrome
A syndrome characterized by cleft palate, coloboma, hypospadias, deafness, short stature, and radial synostosis that has material basis in hemizygous mutation in the TBX22 gene on chromosome Xq21.1.
Identifier: DOID:0111826
Synonyms: ABERS; Charge-Like Syndrome, X-Linked; cleft palate-coloboma-deafness syndrome
Parent terms: is a X-linked monogenic disease; is a syndrome; is a Conductive Hearing Loss; is a Maxillofacial Abnormalities; is a Congenital Limb Deformities
